glomerular capillary formation
Bos taurus, Gene Ontology annotations

The process that gives rise to a glomerular capillary. This process pertains to the initial formation of a structure from unspecified parts.

Identifier: GO:0072104
Parent terms: is a angiogenesis; part of glomerulus vasculature morphogenesis
Child terms with annotated genes: metanephric glomerular capillary formation (2)
Aspect: biological process
Evidence codes: IEA electronic annotation; ISS sequence or structural similarity

Genes annotated directly (2):
- NOTCH2 (notch receptor 2): involved in, IEA
- BMP4 (bone morphogenetic protein 4): involved in, IEA; ISS

Further genes annotated to more specific terms (2):
- PDGFRB (platelet derived growth factor receptor beta)
- TCF21 (transcription factor 21)
